Organism: Candida tropicalis MYA-3404
Source: Gene Ontology annotations
Aspect: biological process
Evidence codes: IEA electronic annotation

Genes annotated directly (1):
- HOG1 (mitogen-activated protein kinase): acts upstream of or within, IEA

Further genes annotated to more specific terms (6):
INO1 AFL1 KCS1 PHHB RHR2 IPK1

GO term: polyol biosynthetic process
The chemical reactions and pathways resulting in the formation of a polyol, any alcohol containing three or more hydroxyl groups attached to saturated carbon atoms.
Identifier: GO:0046173
Synonyms: polyhydric alcohol biosynthetic process; polyol anabolism; polyol biosynthesis; polyol formation; polyol synthesis
Parent terms: is a polyol metabolic process; is a alcohol biosynthetic process
Child terms with annotated genes: inositol biosynthetic process (1); alditol biosynthetic process (1); inositol phosphate biosynthetic process (3); diol biosynthetic process (1)
